Organism: Saccharomyces cerevisiae S288C
Source: Gene Ontology annotations
Aspect: biological process
Evidence codes: IGI genetic interaction; IMP mutant phenotype

Genes annotated directly (2):
- DST1 (transcription elongation factor DST1): involved in, IGI with SPT6 PMID:15531585; IMP PMID:15531585
- SPT6 (chromatin-remodeling histone chaperone SPT6): involved in, IGI with DST1 PMID:15531585; IMP PMID:15531585

Further genes annotated to more specific terms (2):
- SYC1 (cleavage polyadenylation factor subunit SYC1)
- IPA1 (putative polyadenylation protein)

GO term: regulation of mRNA 3'-end processing
Any process that modulates the frequency, rate or extent of mRNA 3'-end processing, any process involved in forming the mature 3' end of an mRNA molecule.
Identifier: GO:0031440
Parent terms: is a regulation of mRNA processing
Regulates: regulates mRNA 3'-end processing
Child terms with annotated genes: negative regulation of mRNA 3'-end processing (1); positive regulation of mRNA 3'-end processing (1)
